# ZNF823 (zinc finger protein 823)

Organism: Homo sapiens
Source: ChEA3 tissue library, adipose
Content: genes co-expressed with the factor in samples of this tissue

Co-expressed genes (300):
ZNF502, MAT2B, ZNF34, ZMAT2, ZNF30, NAE1, PRIMPOL, TMEM59, ZNF833P, ZNF223, MIER1, AIMP1, MTM1, SDCBP, TRPC3, ZCWPW1, ZNF18, CUTC, RALB, LRRC34, ZFP69, PPP1R36, MBIP, PSME1, MAGOH,
MTCP1, RAP1A, ZNF420, LOC102724594, ANGPTL5, ZNF569, THUMPD2, ZNF461, IMPACT, RHOA, LYLDT1, CCDC47, ZNF143, CCDC112, CTNNBL1, ZHX1-C8orf76, RPGR, ING3, FSAF1, PCTP, SLC35D2, RAD17, PIWIL4, SLC6A2, EPX,
VPS26A, ASB9, RP11-1365D11.1, ZNF182, RWDD3, BECN1, FRA10AC1, NSMCE1, RBM11, AKAP7, ZIM2, UCHL5, SLC35A1, NSL1, ZNF25, GKAP1, SLC10A7, CFAP61, TOR1AIP1, KIF17, DNAAF11, OVGP1, CCDC25, ABCB7, WASHC3,
TATDN3, ZBTB49, ZNF530, PHOSPHO2, FBXL5, RP11-793H13.10, CANX, KRT17P5, TRA2A, NSMCE2, ZNF222, TMEM87A, METTL4, BMX, RP3-369A17.6, TPRKB, FCN3, TSLIG2, RNF183, PSMC3IP, BST2, CTD-2026G22.1, WFDC9, MAEL, SHLD1,
TCN1, C6orf118, VRK1, RP11-169K16.8, CATSPER3, MPO, EIF1, RP5-874C20.8, SPEM1, RPS16, ZNF846, LBR, PYDC1, AC002985.3, TENT2, KLHDC1, NT5C3AP1, TRIM34, DHX40, PHF7, CRBN, PABIR2, MROH2B, FUBP3, ZNF227,
LIN9, SAAL1, NUP107, APOBEC3H, CEP44, YWHABP2, PARN, NAA16, TNNT3, DHX40P1, VWA2, AQP7P3, SETD3, INTS14, GABRD, TRMT1L, USP39, KRABD4, RBAK-RBAKDN, ARPC4-TTLL3, ZNF700, BCCIP, CPSF4L, CETN3, C11orf52,
PRRG2, MTMR14, WBP4, MTIF3, FAM204A, ART5, VASP, GOLGA8K, GTF3C6, HHEX, TSKS, OPTN, TMIGD3, NLRP6, TMEM219, SCFD1, GFRA3, NUDT12, MAP7, FEZ2, PIP4P2, HNRNPDL, MYL6, CRACDL, ZNF670,
NSMCE4A, CCDC15, CCDC191, CBR4, GYPA, NAA50, ZBTB14, DYNC2LI1, RASAL1, FSD1L, PMF1-BGLAP, EBF3, AGMO, AKAP8, ADAMDEC1, GAL3ST1, DNAJA2, FABP4, PPWD1, RMP64, RBM34, CBY1, LYPLAL1, LETMD1, TRAPPC13,
GMDS, ALDH3A1, RIBC1, LARP7, CXCL13, TBATA, SH2D4B, RPL28, ALKBH3, CSDE1, DCAF6, PKIG, SEC62, COP1, TRAIP, EIF2B3, CHURC1-FNTB, ABHD6, RP11-578F21.6, NIPSNAP3B, CTPS2, KHK, GLE1, NAP1L1, UFSP2,
RCBTB2, TM9SF3, ABLIM2, TMEM62, C8G, YBX3, AC074141.1, CDV3, LRRC23, PEX1, VBP1, CAST, PTPN5, HELQ, THOC1, CALCOCO2, UROD, MBD2, TDRKH, CRYZ, N4BP2L1, HERC5, MYNN, TARS3, AC008074.1,
S100A6, CD177, SNRPD2, ZFP1, RP11-343C2.11, CCNC, UBLCP1, CREB3L4, RNF141, EIF2B4, TESC, SH2D2A, SLC25A12, HAUS8, SPMIP6, INMT-MINDY4, VPS45, STX18, RNF135, PDE9A, SLC8A3, INTS8, ZNF133, MTF2, ING4,
ALKBH8, CAMLG, ELL3, LAMTOR2, NUP133, DYNC1I1, MIER3, DDX23, PMS1, KLHL12, PBDC1, PLEKHF2, UMAD1, YWHAB, CEP70, RHOC, ABC12-47964100C23.1, NUCKS1, ODR4, TRIT1, LDB2, ANAPC4, CATSPER2P1, AIRE, ANP32B
